Organism: Homo sapiens
Source: ChEA3 tissue library, skin
Content: genes co-expressed with the factor in samples of this tissue

Co-expressed genes (300):
CA5A, ZBTB8B, SLC35E3, MCF2L2, FAM221A, SAG, RP11-307A17.2, CHST6, ZNF556, SSTR2, ZNF891, C5AR2, ZNF383, ZNF8, RPS6KA5, ZNF506, AP4S1, SCAI, ZNF713, MPLKIP, ZNF382, RNF125, ZNF793, NIBAN3, EYS,
ZBTB25, TSLIG3C, ZNF431, SPIB, ZNF766, CATSPERG, FCAR, ACBD7, SPN, TRIM73, METTL2B, TOGARAM2, LRIG2, CRLF3, ZNF774, OLA1P3, CAPS, RP11-286N22.8, MORN3, KIR3DX1, TCF23, GEMIN6, FRRS1L, ZNF665, SLC60A2,
RASGRP3, DRAXIN, ZNF844, FAM227A, ZNF554, HCAR1, CHRNA7, SPATA6L, SCAND2P, ZC3H12D, TMEM213, ZFP14, NPFFR1, LINC02210, ATCAY, GPR82, CFAP92, CTCFL, ZNF674, PCDHA4, RP5-1000K24.2, RIMS2, NR5A2, ATP6V0A2, ZNF90,
NUGGC, ZNF850, LRRC57, PTGES3L, LINC02898, USHBP1, CHST12, C2orf81, SCIMP, MGAT4C, CTC-281F24.3, PPP5D1P, HELB, GALR1, IL12RB1, GLIPR1L2, ZNF765, L2HGDH, PLEKHD1, MEFV, F2RL3, ZNF829, ABHD18, PDE4C, ZBTB8A,
HAMP, ZNF714, ZNF154, CTD-2521M24.4, LRRC74B, AKAP5, C2orf92, DACT3, PDZD7, EFCAB12, HINFP, SCLY, RNFT2, KLRD1, MRPS17P1, USP8, ZNF26, KLRK1, PRR19, TMEM236, SFXN2, ABHD1, TMC2, HDIP1, FBXL18,
C4orf36, KIF6, AC073065.3, RP11-586D19.1, ZNF826P, KLB, RP11-44F14.1, SLC25A16, PGM5P2, NCMAP, CDC20B, GTF2IRD2, CACNG8, CDKL5, ASB3, ADGRG2, WDR31, RP11-153M7.3, CCDC30, ZNF738, ZNF620, TMEM266, CTRC, RP11-169L17.3, PKD1L2,
PTGR2, CRX, SLC28A2, CLNK, OPRD1, ZNF169, PSMG4, NPAP1, UNC13C, A1BG, MOBP, HTRA4, SLFN12L, LY9, TMEM192, PTCHD1, ZNF785, RHOH, CEACAM22P, CEP43, RP11-111M22.2, NLRP12, CTD-2554C21.2, ZNF814, NKAP,
MTFMT, ZNF788P, EXOSC6, KCNG4, SPIRE2, ODF2L, MDM4, TPTE2P2, LYRM7, ATP1A4, CFAP74, LDHAL6CP, ZNF726, SLC14A2, OR51E2, IZUMO2, AP3B2, DMAC2L, CYSLTR1, SLC11A1, FFAR4, ZNF19, ORC4, IYD, MSH5,
ADH4, SLC19A3, KLHL33, RPAIN, ADAMTSL3, MAPKAPK5, ASB18, SERPINA10, ADGRD2, LAIR1, RGR, SMIM31, XRCC2, ZKSCAN3, ACTR3B, GSG1, TCAF2, WDPCP, ATF7IP2, SEPTIN14, MYT1L, FAM161A, DHODH, MAP4K1, TMEM120B,
HERC2P8, ACSM2B, XPNPEP3, ZNF660, PYHIN1, DLEU1, SLC27A5, COL28A1, CYP1A2, ZNF519, TAF8, XKR9, ZNF587, HERC2P5, MPV17L, MITD1, ZNF347, CNKSR3, GABPB2, RPAP2, SLC36A2, PDE6A, POU5F2, BTNL9, ZBTB3,
TPH2, RP11-15G8.1, RCSD1, KLHL6, LILRA6, ZNHIT3, CFAP54, TPTEP1, PARP15, ABRAXAS1, SLC26A8, SLC71A3P, KCNB1, ZC3H8, SCN3B, ZNF724, GPR137C, GFI1B, RP11-455G16.1, C12orf76, NOPCHAP1, OPHN1, ZNF835, FAM228B, NXNL2,
FBXO24, P2RX5-TAX1BP3, BCAS4, GLB1L3, TMEM116, EFCAB3, PCDHGA8, NMNAT1, CCDC198, ST18, ATP9B, CCDC122, CRACR2A, KPNA5, CHRNB4, ACAP1, TLCD3B, TVP23C, RP1-274L7.4, RBM22P2, LILRB1, SVOP, PSPN, CRYBB2P1, CIBAR1P2

Transcription factor: ZNF101 (zinc finger protein 101)
